# H3K27me3 Brain Cingulate Gyrus

Organism: Homo sapiens
Source: Enrichr library Epigenomics Roadmap HM ChIP-seq
Set type: genes marked by a histone modification in a cell type, from ChIP-seq
Resource: http://www.roadmapepigenomics.org/

Genes (798):
PALM3, EPHA5, CD300LF, TERT, GRXCR1, SH3BP4, EPHB4, GALNT3, LRRFIP1, SNAI3, TDRD5, CTAGE6, AOX1, GFRA3, CAV1, CYP2F1, CTAGE9, ADAM8, PIK3CD, CACNB2, PIRT, CORT, GABRG3, F13A1, EMB,
TPBG, RGS8, ALPG, LOXL2, PRSS55, ECHDC3, KLHDC7B, FCGR2A, EOMES, RORA, PROP1, RARRES2, CBLC, KCNJ5, SPATS1, MCHR1, TMEM235, FOXL2, PID1, EPHB1, SLC16A12, TRNP1, DYSF, SLC2A14, LRRC18,
SH3BP1, SPSB4, ATP4A, RXFP3, DGKZ, ECHDC2, TBX3, UBXN10, PDE5A, CAPN8, LCN10, KRT23, KLHL35, SPINK2, FGF14, KSR2, FOXD2, ARHGEF26, NOL4, MGAT5B, WTIP, GAL3ST4, MIR34C, COL6A5, CST5,
UTS2R, DTX1, CFAP144, OLFM3, KCNS3, TRIL, CTAGE15, RGS10, LCE6A, LCE1E, SCGB1C1, CTAGE8, KISS1, CYP4F22, LNX1, F2RL1, TNFRSF8, PHACTR2, CD209, COL6A3, METTL21C, SLC30A8, KIF7, MIR299, CLDN1,
NOTO, HOXD9, TNS3, NANOG, KCNE4, EPHX3, SLC16A5, PTGER2, KCNH8, AADAC, PRM3, SRC, COL4A1, CD5L, THBS2, KIAA1755, ATRNL1, ADAMTS10, OR1A2, RGL3, SNX31, PRSS50, TNFRSF10A, PCDHB8, MIR377,
SORCS1, LRRC3, IL17C, MAPK13, ZC3HAV1L, B4GALNT2, WNT11, MATK, RHOD, HAP1, SLC12A8, DCLK1, FAM184B, TGFBI, SPRR2E, CAV2, ANKRD55, IL20RA, PTGES, SKOR1, HEY2, SCGB1C2, SEZ6, RCAN3, ILDR1,
TUBB6, CLDN5, SPDYE4, CD207, SGPP2, TRPM3, HOXA10, ASCL2, P2RX2, VAX1, NKAIN3, PADI3, AKAP13, TTLL2, POU3F2, GJD3, PODN, GABRA4, BPIFB6, PPARG, CHDH, PGR, LMO3, OR7C1, ITGA11,
PTPRD, ENTPD3, MGST1, DPYSL2, OR2AG1, PAX9, ETS1, PCDHGC4, ITIH5, WWC1, PCDHA1, BDKRB2, CRIP1, NMBR, ICA1, MOCOS, FREM3, MT1X, SLITRK3, OPRK1, TTPA, FSIP2, MATN4, LMOD1, STEAP4,
PCSK6, SSTR2, RD3, TMEM132D, SLC5A9, MPPED2, DMRT1, ANXA3, ANO1, DLGAP2, SLFN12L, GAS2, SLC16A13, TPM1, DNAH5, CASKIN1, CNN2, OR56A5, FAM181B, NRCAM, CDH7, RGS7BP, OR5AU1, MLPH, INPP4B,
MIR483, CASP14, PLA2G2D, CNGA3, GPR149, SOX7, SEZ6L, TMEM130, PTGER3, CLDN4, NPFFR2, PTH2R, CACNB4, DRD4, HSPA12B, MTNR1A, SRD5A2, KRT20, CRYBB1, OR51T1, SYN3, SV2C, SIGLEC16, MIR184, OR2AG2,
PNOC, COL11A1, TM4SF5, TEAD2, COMP, CIMAP1C, BMP7, MXRA8, EPHA7, TCHH, MAP3K8, GABRR3, ERBB4, SLC45A4, KRTAP12-2, UGT3A2, OR12D1, ZFP42, DEFB119, YPEL4, RAB3C, MC5R, ISM2, CHST8, OR12D2,
CEACAM1, SIGLEC11, PABPC4L, KRT16, STEAP3, WDR86, LCE1C, MIA2, CLEC2L, NMNAT2, PALMD, ARHGAP6, RGS14, NEBL, CERS3, SULT2B1, FBP2, PCDHA2, RNF180, CCL18, CELSR1, MAT1A, CYP2F2P, TFR2, SIX4,
SPHKAP, KRTAP4-11, MIR148A, ACTL9, LYN, DNAH3, ZYG11A, BCL2L10, KCNB2, TRIM58, PSG4, COL4A2, ICAM5, TCF24, PARD3, CEACAM5, PRKCH, SACK1C, PSG9, ZNF880, NEUROG2, CACNG5, SLIT3, TSHZ2, IL1RN,
PLBD1, OR52D1, NPPB, CGREF1, CLEC14A, NFATC4, DEGS2, ABCG4, PDE6A, SPO11, ATP1B2, CARD14, NFE2, TTC39A, CTAGE1, CHST2, RTBDN, HTRA3, FMNL1, MIR124-3, STK3, SLC43A3, NMU, SAMD10, ACADL,
PPP1R3G, PTGIS, CCKBR, KRTAP3-1, OR1A1, FAM107A, LCE1B, BMP8B, ACP5, VCAN, GRIN2D, MRGPRX4, ATP6V1C2, CMA1, GJA10, CEACAM6, CDX2, HCRTR1, CLDN17, SPATA19, RASSF9, ATP2C2, TMEM74B, PNMA2, GALR1,
CLDN9, ICAM1, ADAMTSL3, ERN2, CNFN, RTN4RL1, POU3F4, MMP9, WNT7A, CNTN1, SYT1, PCOLCE2, LRRN2, CSPG4, SPRR2F, SERPING1, USP43, MIR34B, CLDN3, SMAGP, PITPNM3, PDE1B, SYT4, GRM7, S100A7,
IKBKE, OR5P2, CLDN18, NCAN, IL4R, FADS6, PCSK1, MSI1, BMP8A, NODAL, GDF2, ACTC1, DPEP3, SCRT1, OR13J1, MIR449A, MIAT, HAS1, SLC6A1, CD3G, SHC3, IL7R, NANOGP1, ACSS3, LDLRAD2,
TACC1, STC1, LY6E, TAS2R38, KDR, GALNTL6, SPRR2G, SCUBE2, B3GNT4, GALP, FAT1, CWH43, BAIAP3, NPM2, PNMT, RAD51AP2, ZFR2, NPW, AHNAK, MYO1B, ABR, PCSK2, ATP8A2, GPR160, LRAT,
HAPLN4, SLC34A2, CD70, SPRR2B, EGR2, SH3RF2, AIFM3, GIP, MT2A, MRGPRX2, OCA2, ATP12A, FGF6, TNFRSF1A, CDH10, GPC6, SEMA5B, FRMD3, PDZRN4, NFATC2, PSG8, CCL3L3, CYP2A7, EMID1, OR2Y1,
APOE, OLIG1, GPR88, EGFL7, OSMR, ST8SIA4, GNA14, MIR190B, ITGB4, SLC27A6, SACK1B, NANOGP8, CHRNA2, SLC6A2, RAP1GAP, EN2, CFAP144P1, CADM3, PLA2G2E, TFAP2D, LRRC56, SLC12A7, LTK, FZD10, KRTAP12-3,
WNT2, CALCR, GLDC, TRPM1, SVEP1, NSUN7, SALL2, IQCF5, NOD2, ALPI, TMEM151B, KCNG4, CDYL2, IL1RAPL2, LIF, HIF3A, MS4A3, MEOX2, EPN3, SNAI2, SEC14L4, SUSD1, FAM3D, ABCA12, MAB21L2,
GRIN1, PERP, BTG4, HHIPL1, GABRD, CYP1B1, GRM1, VSNL1, PTK7, TTLL6, ANO3, OR2D2, ESX1, CNTNAP5, PCK1, KRTAP5-2, LUZP2, MRAP2, NIPAL1, BCL6B, MRGPRF, EFNA5, TFF3, ALPP, CTAGE4,
KCNJ8, NR1H4, CYP11A1, BEST2, TRPA1, HEYL, LRRC38, CPLX4, COXFA4L2, SIGLEC10, TNFRSF10C, IL22, SLC15A1, OXT, TNFRSF1B, CD44, KRTAP5-10, CCL3L1, LHFPL4, TNFRSF10B, SLC30A3, IL6, CPNE9, KCNH4, ANK3,
CAMSAP3, ST6GALNAC1, LRRC55, DENND2D, UNC5D, CD72, MIR449B, ADAMTS7, CCDC8, CLEC6A, SLC2A3, TRIM72, GRXCR2, RTN4RL2, TBL1Y, SFRP4, TLR2, CRB3, ADCY4, DPP4, GABRG2, CRISP2, FRAS1, GDF7, MIR411,
ARTN, FAM110D, LGR5, MYO18B, ADAMTS20, SHISA3, HRG, ACAN, CHGA, MICOS10-NBL1, SIGLEC14, SHISA8, TUBB3, MYCN, PSG7, TSPAN13, GLB1L3, SIGLEC5, DOK5, SMO, LRRC10B, WNT3A, EPB41L3, ANKRD34B, TMC3,
KIF26B, ADAM7, MAL, GREB1L, IL12B, SULT4A1, ALPL, HS6ST3, KCNA5, SHCBP1L, HS3ST1, SLFN12, ANKS4B, ANO9, STYK1, KRT18, SOX30, LRRC25, RGS4, EPS8L1, GRM6, FBXO39, COX6B2, CACHD1, IL10,
SP8, FRZB, RASL12, PSG1, CR1L, RNF207, TBL1X, NKX2-4, DGKK, MKX, RIN3, LRP3, SALL3, S100A7A, S100A7P3, CACNA2D3, PCDH20, PLSCR1, PCDH8, CYP2J2, DEFB110, OLFML2B, LGI1, FSTL4, BEGAIN,
COBLL1, NPY5R, GAD1, SLC26A8, SYPL2, PON3, FHL3, CR1, KLK10, KEL, IRX5, CD34, GLP2R, CYYR1, DOC2A, RGS22, DRD1, CLDN11, BMPR1B, KCNV1, BOLL, TNFRSF10D, VAT1L, TMT1B, GP1BB,
PSG6, CELF3, FOXI2, UGT3A1, FXYD5, SLC4A11, RPP25, ANKK1, HES2, IRAK3, TG, CD24, ATP2A3, HBE1, GPR153, GRIK3, PCSK9, TRPC3, CPXM2, MYOCD, CYP2A6, SLC7A4, KRT78, B3GAT2, KCND2,
ACTL6B, ITGB2, NLRP10, CCDC3, PCDHB13, PTPRG, OVCH2, LYPD4, PTCHD3, CCL3, FAM43B, KRTAP5-7, OC90, LINGO3, SLC35F4, TUBB2B, OR7C2, GRID2, SPRR2D, MSX1, SH3GL2, ADORA2B, GLT1D1, TRIM67, CMKLR1,
NBL1, CYB5R2, ATF7IP2, ADRA2A, SLC2A5, MCTP1, RAB3B, TBX10, SLC22A7, TUBA8, EGFL6, GNG13, KCNG3, DGKG, SPRR2A, LPO, SATB2, OR2A2, DLEC1, CEACAM7, EHHADH, CYP2A13, DDAH1, AS3MT, ADCY8,
PAX4, KLHL1, PSG3, ST6GAL1, FBXO41, OR7A2P, PLA2G12B, GPNMB, RYR2, L3MBTL1, CACNA1A, MRGPRX3, PTGER1, NHLH2, TNK1, NETO1, TOP2A, TM4SF4, PSTPIP2, CHRM2, TREML4, RHOH, LAMA4
